Organism: Homo sapiens
Source: Harmonizome dataset HMDB Metabolites of Enzymes
Set type: metabolite
Association: protein-metabolite associations by manual literature curation
Measurement: association by literature curation

Genes (34):
- APOA1 (apolipoprotein A1)
- APOA4 (apolipoprotein A4)
- APOA5 (apolipoprotein A5)
- APOB (apolipoprotein B)
- APOC3 (apolipoprotein C3)
- APOE (apolipoprotein E)
- CD36 (CD36 molecule (CD36 blood group))
- CEL (carboxyl ester lipase)
- CES1 (carboxylesterase 1)
- CETP (cholesteryl ester transfer protein)
- CPT1A (carnitine palmitoyltransferase 1A)
- CPT1B (carnitine palmitoyltransferase 1B)
- CPT2 (carnitine palmitoyltransferase 2)
- DGAT1 (diacylglycerol O-acyltransferase 1)
- DGAT2 (diacylglycerol O-acyltransferase 2)
- LIPA (lipase A, lysosomal acid type)
- LIPC (lipase C, hepatic type)
- LIPE (lipase E, hormone sensitive type)
- LIPF (lipase F, gastric type)
- LIPG (lipase G, endothelial type)
- LPL (lipoprotein lipase)
- MGLL (monoglyceride lipase)
- MOGAT1 (monoacylglycerol O-acyltransferase 1)
- MOGAT2 (monoacylglycerol O-acyltransferase 2)
- MOGAT3 (monoacylglycerol O-acyltransferase 3)
- MTTP (microsomal triglyceride transfer protein)
- P4HB (prolyl 4-hydroxylase subunit beta)
- PLB1 (phospholipase B1)
- PNLIP (pancreatic lipase)
- PNLIPRP1 (pancreatic lipase related protein 1)
- PNLIPRP2 (pancreatic lipase related protein 2 (gene/pseudogene))
- PNPLA3 (patatin like domain 3, 1-acylglycerol-3-phosphate O-acyltransferase)
- PNPLA4 (patatin like domain 4, phospholipase and triacylglycerol lipase)
- SLC27A1 (solute carrier family 27 member 1)

Set: TG(20:5(5Z,8Z,11Z,14Z,17Z)/22:4(7Z,10Z,13Z,16Z)/o-18:0)
Link: http://www.hmdb.ca/metabolites/HMDB55772
